acute biphenotypic leukemia
Xenopus tropicalis, Alliance of Genome Resources disease annotations

An acute leukemia that is characterized by the occurrence of more than one type of leukemia at the same time resulting from either the occurrence of blasts which coexpress myeloid and T or B lineage antigens or concurrent B and T lineage antigens.

Identifier: DOID:9953
Synonyms: acute B and T cell leukemia; acute biphenotypic leukemias; acute lymphocytic leukemia, B and T cell; B and T cell acute lymphoblastic leukemia; B- and T-cell mixed leukemia; Hybrid Acute Leukemia
Parent terms: is a T-cell non-Hodgkin lymphoma; is a acute leukemia
Evidence codes: IEA electronic annotation

Associated genes (1):
- dot1l (DOT1-like histone H3K79 methyltransferase): implicated via orthology, IEA based on DOT1L (Hsa)
